Pdc, Lung
Homo sapiens, singleCellBase

Papers: Single-cell landscape of bronchoalveolar immune cells in patients with COVID-19
Tissue: Lung

Markers, PMID 32398875 (1):
- LILRA4 (leukocyte immunoglobulin like receptor A4)
